PD229021
Homo sapiens, Probes & Drugs

Targets (10):
- FFP: biochemical pActivity 4.1
- HIF1A (hypoxia inducible factor 1 subunit alpha): biochemical pActivity 5.4
- GLA (galactosidase alpha): biochemical pActivity 4.45
- HPGD (15-hydroxyprostaglandin dehydrogenase): biochemical pActivity 5.35
- AMPC: biochemical pActivity 4.0
- KDM4E (lysine demethylase 4E): biochemical pActivity 5.5
- GAA (alpha glucosidase): biochemical pActivity 4.45
- ALDH1A1 (aldehyde dehydrogenase 1 family member A1): biochemical pActivity 5.45
- IMPA1 (inositol monophosphatase 1): biochemical pActivity 4.85
- M1AAP: biochemical pActivity 4.56
